Relations of Homo sapiens BACE2 in MSigDB transcription factor motif sets, through Pathway Commons

BACE2 has its expression controlled by ALX1; ATP12A; HNF1A; LHX3; MECOM; NR3C1; PAX4; POU1F1; POU2F1; REPIN1; TRAF4; VSX1; ZHX2.